Organism: Homo sapiens
Source: miEAA, miRTarBase mature

microRNAs (1):
hsa-miR-760

microRNA set: DNTTIP1
